Organism: Canis lupus familiaris
Source: miRDB v6.0
Method: targets predicted by MirTarget, scored from 50 to 100; a score above 80 is most likely real

Predicted targets, score 80 to 90 (29):
CCNG2, CDH13, CRACR2B, ERC2, FAS, FILIP1L, FSCN3, HECTD3, INTS6, KPNA4, LARS1, LOC111097775, MDH1B, ODC1, ONECUT2, PIK3CA, POSTN, PSMD11, RRM2, SLC7A6, SNX10, SOD2, TMEM245, TMEM69, TMF1,
TMPO, WWC1, ZBTB10, ZNF331

Predicted targets, score 90 to 100 (8):
PIAS2 TRAK2 MAPK7 AFTPH POLG2 NDST3 DIPK2A TBL2

Transcript models since retired from RefSeq, score 80 or more (55):
- XM_014117575
- XM_003639899
- XM_005619515
- XM_014116732
- XM_537097
- XM_014121113
- XM_534109
- XM_014115430
- XM_014119484
- XM_014116626
- XM_014122318
- XM_005641527
- XM_005624333
- XM_005622840
- XM_014122322
- XM_005626144
- XM_005624332
- XM_014116467
- XM_014110433
- XM_005641528
- XM_014116731
- XM_532221
- XM_014112066
- XM_014119697
- XM_541265
- XM_014122316
- XM_014119485
- XM_005631315
- XM_014116425
- XM_005631090
- XM_005619514
- XM_005619513
- XM_014122319
- XM_014119607
- XM_014115429
- XM_005624331
- XM_005615816
- XM_014115505
- XM_005622005
- XM_005624768
- XM_014114060
- XM_014122321
- XM_014122479
- XM_549103
- XM_014117351
- XM_003431963
- XM_005620793
- XM_014122447
- XM_005622842
- XM_014120778
- XM_005638156
- XM_014122317
- XM_014115432
- XM_014113856
- XM_005622837

microRNA: cfa-miR-8884
